Set: kidney development
Species: Homo sapiens
Database: Harmonizome dataset GO Biological Process Annotations 2015
Description: The process whose specific outcome is the progression of the kidney over time, from its formation to the mature structure. The kidney is an organ that filters the blood and/or excretes the end products of body metabolism in the form of urine. (Gene Ontology, GO_0001822)
Link: http://amigo.geneontology.org/amigo/term/GO:0001822
Set type: biological process

Genes (121):
ACE ACVR2B ADAMTS1 ADIPOQ AGT AGTR1 AGTR2 ALDH1A2 ALDH9A1 APC APH1A ARID5B ARL3 ASS1 BAG6 BAX BCL2 BCL2L11 BMP4 BMP6 BMP7 C1GALT1 CA2 CDKN1C CEP290
CITED1 CTSH CUX1 CYS1 DCN EGR1 EYA1 FBN1 FGF10 FGF8 FOXC2 FSTL3 GATA3 GDF11 GDNF GLI2 GLI3 HAS2 HNF1B HOXA11 HOXC11 HOXD11 HYAL2 ID2 ID3
IFT20 IFT88 INVS IRX3 ITGA8 JMJD6 KCNJ1 KCNJ8 LHX1 LRP4 LZTS2 MME NF1 NIPBL NKX3-1 NPHP3 ODC1 OSR1 OSR2 OVOL1 PAX2 PAX8 PCSK5 PCSK9 PKD1
PKD1L3 PKHD1 PPAT PROX1 PTCD2 PYGO1 PYGO2 RDH10 REN RET ROBO2 RPGRIP1L RRM2B SALL1 SERPINF1 SGPL1 SHH SIX1 SIX2 SLC12A1 SLC34A1 SLC5A1 SLIT2 SOX11 SPRY1
STRA6 SULF1 SULF2 TCF21 TET2 TFAP2A TFAP2B TGFBR1 TIPARP TMED10 TNS2 TP73 TSC1 TSHZ3 UPK3A VEGFA WDPCP WFS1 WNT4 WT1 ZBTB16
